D-glutamate oxidase activity
Bos taurus, Gene Ontology annotations

Catalysis of the reaction: D-glutamate + H2O + O2 = 2-oxoglutarate + H2O2 + NH4+.

Identifier: GO:0047821
Parent terms: is a D-amino-acid oxidase activity
Aspect: molecular function
Evidence codes: EXP inferred from experiment; IEA electronic annotation

Genes annotated directly (1):
- DDO (D-aspartate oxidase): enables, EXP PMID:10209293; EXP PMID:1555574; IEA
